hsa-miR-3134
Homo sapiens, Harmonizome dataset TargetScan Predicted Conserved microRNA Targets

Link: http://www.targetscan.org/cgi-bin/targetscan/vert_70/targetscan.cgi?mirg=hsa-miR-3134
Set type: microRNA
Association: target gene-microRNA associations predicted using conserved miRNA seed sequences
Measurement: association by computational motif search

Genes (144):
- ITGA1 (integrin subunit alpha 1)
- CHP1 (calcineurin like EF-hand protein 1)
- SPA17 (sperm autoantigenic protein 17)
- CT62 (cancer/testis associated 62)
- DIS3 (DIS3 exosome endoribonuclease and 3'-5' exoribonuclease)
- NT5E (5'-nucleotidase ecto)
- KPNA4 (karyopherin subunit alpha 4)
- ABL2 (ABL proto-oncogene 2, non-receptor tyrosine kinase)
- MOG (myelin oligodendrocyte glycoprotein)
- LRP8 (LDL receptor related protein 8)
- DLX6 (distal-less homeobox 6)
- BCL2L11 (BCL2 like 11)
- DLG3 (discs large MAGUK scaffold protein 3)
- ZNF792 (zinc finger protein 792)
- TSTD2 (thiosulfate sulfurtransferase like domain containing 2)
- TOB1 (transducer of ERBB2, 1)
- STAG3L4 (STAG3 cohesin complex component like 4 (pseudogene))
- MYLK4 (myosin light chain kinase family member 4)
- DNAJC3 (DnaJ heat shock protein family (Hsp40) member C3)
- AP1S3 (adaptor related protein complex 1 subunit sigma 3)
- AMOT (angiomotin)
- KATNIP (katanin interacting protein)
- GTF2I (general transcription factor IIi)
- PDE1B (phosphodiesterase 1B)
- IL18BP (interleukin 18 binding protein)
- SKP1 (S-phase kinase associated protein 1)
- SENP5 (SUMO specific peptidase 5)
- FAM217A (family with sequence similarity 217 member A)
- SLAIN2 (SLAIN family member 2)
- NEO1 (neogenin 1)
- BHLHE41 (basic helix-loop-helix family member e41)
- LRRTM2 (leucine rich repeat transmembrane neuronal 2)
- CADPS (calcium dependent secretion activator)
- OSBPL6 (oxysterol binding protein like 6)
- PPM1A (protein phosphatase, Mg2+/Mn2+ dependent 1A)
- DOK6 (docking protein 6)
- SIAH3 (siah E3 ubiquitin protein ligase family member 3)
- NEXN (nexilin F-actin binding protein)
- GEMIN8 (gem nuclear organelle associated protein 8)
- SEMA3A (semaphorin 3A)
- CXCL12 (C-X-C motif chemokine ligand 12)
- HDLBP (high density lipoprotein binding protein)
- INTS6 (integrator complex subunit 6)
- HECW2 (HECT, C2 and WW domain containing E3 ubiquitin protein ligase 2)
- BCL7A (BAF chromatin remodeling complex subunit BCL7A)
- FOXH1 (forkhead box H1)
- ANKEF1 (ankyrin repeat and EF-hand domain containing 1)
- DLX2 (distal-less homeobox 2)
- ARHGEF26 (Rho guanine nucleotide exchange factor 26)
- TMEM132D (transmembrane protein 132D)
- ZNF470 (zinc finger protein 470)
- MFAP3L (microfibril associated protein 3 like)
- RBBP4 (RB binding protein 4, chromatin remodeling factor)
- RSPO1 (R-spondin 1)
- KIAA0408 (KIAA0408)
- PPP1R9B (protein phosphatase 1 regulatory subunit 9B)
- NYAP2 (neuronal tyrosine-phosphorylated phosphoinositide-3-kinase adaptor 2)
- KMT2D (lysine methyltransferase 2D)
- SELENOI (selenoprotein I)
- BCL9 (BCL9 transcription coactivator)
- OLA1 (Obg like ATPase 1)
- PPP1CB (protein phosphatase 1 catalytic subunit beta)
- SPATA3 (spermatogenesis associated 3)
- KRAS (KRas proto-oncogene, GTPase)
- GALNT2 (polypeptide N-acetylgalactosaminyltransferase 2)
- UPF1 (UPF1 RNA helicase and ATPase)
- CCDC6 (coiled-coil domain containing 6)
- USP9X (ubiquitin specific peptidase 9 X-linked)
- UBE2R2 (ubiquitin conjugating enzyme E2 R2)
- SLC39A14 (solute carrier family 39 member 14)
- PTPRD (protein tyrosine phosphatase receptor type D)
- HYCC2 (hyccin PI4KA lipid kinase complex subunit 2)
- TRIL (TLR4 interactor with leucine rich repeats)
- SNCA (synuclein alpha)
- GRB2 (growth factor receptor bound protein 2)
- SOX4 (SRY-box transcription factor 4)
- TSHZ2 (teashirt zinc finger homeobox 2)
- DCX (doublecortin)
- MBD2 (methyl-CpG binding domain protein 2)
- RPRD2 (regulation of nuclear pre-mRNA domain containing 2)
- IMPACT (impact RWD domain protein)
- PTBP1 (polypyrimidine tract binding protein 1)
- CAV1 (caveolin 1)
- CCNT2 (cyclin T2)
- WWC1 (WW and C2 domain containing 1)
- HPSE2 (heparanase 2 (inactive))
- PCBP2 (poly(rC) binding protein 2)
- MTF1 (metal regulatory transcription factor 1)
- TAOK3 (TAO kinase 3)
- STX16 (syntaxin 16)
- TMEM178B (transmembrane protein 178B)
- NFATC3 (nuclear factor of activated T cells 3)
- SMYD1 (SET and MYND domain containing 1)
- PTGIR (prostaglandin I2 receptor)
- RETREG3 (reticulophagy regulator family member 3)
- DESI2 (desumoylating isopeptidase 2)
- BCLAF3 (BCLAF1 and THRAP3 family member 3)
- CREBZF (CREB/ATF bZIP transcription factor)
- PARP6 (poly(ADP-ribose) polymerase family member 6)
- NTRK3 (neurotrophic receptor tyrosine kinase 3)
- SMURF1 (SMAD specific E3 ubiquitin protein ligase 1)
- UBN2 (ubinuclein 2)
- CD93 (CD93 molecule)
- SRCIN1 (SRC kinase signaling inhibitor 1)
- STK4 (serine/threonine kinase 4)
- GPAT4 (glycerol-3-phosphate acyltransferase 4)
- TMEM182 (transmembrane protein 182)
- LAMC2 (laminin subunit gamma 2)
- KCNIP3 (potassium voltage-gated channel interacting protein 3)
- SRSF3 (serine and arginine rich splicing factor 3)
- ATG4B (autophagy related 4B cysteine peptidase)
- EIF1AX (eukaryotic translation initiation factor 1A X-linked)
- ETV1 (ETS variant transcription factor 1)
- GSG1L (GSG1 like)
- EDA (ectodysplasin A)
- S1PR3 (sphingosine-1-phosphate receptor 3)
- QKI (QKI, KH domain containing RNA binding)
- SMC1A (structural maintenance of chromosomes 1A)
- SH3TC2 (SH3 domain and tetratricopeptide repeats 2)
- PURB (purine rich element binding protein B)
- TNRC6B (trinucleotide repeat containing adaptor 6B)
- RORA (RAR related orphan receptor A)
- CHTF8 (chromosome transmission fidelity factor 8)
- STRN (striatin)
- MTCL3 (MTCL family member 3)
- ZMYM2 (zinc finger MYM-type containing 2)
- RC3H1 (ring finger and CCCH-type domains 1)
- TRPS1 (transcriptional repressor GATA binding 1)
- SYT11 (synaptotagmin 11)
- MIEF1 (mitochondrial elongation factor 1)
- FGD6 (FYVE, RhoGEF and PH domain containing 6)
- KPNA6 (karyopherin subunit alpha 6)
- SAP30L (SAP30 like)
- CCND2 (cyclin D2)
- ADCY1 (adenylate cyclase 1)
- LPP (LIM domain containing preferred translocation partner in lipoma)
- NOVA1 (NOVA alternative splicing regulator 1)
- ITPRIPL2 (ITPRIP like 2)
- RRP15 (ribosomal RNA processing 15 homolog)
- NFAT5 (nuclear factor of activated T cells 5)
- STX3 (syntaxin 3)
- RIMKLA (ribosomal modification protein rimK like family member A)
- SV2B (synaptic vesicle glycoprotein 2B)
- CELF2 (CUGBP Elav-like family member 2)
